Organism: Homo sapiens
Source: Harmonizome dataset CCLE Cell Line Gene Mutation Profiles
Set type: cell line
Association: gene-cell line associations by mutation of gene in cell line
Measurement: gene mutation by hybrid capture sequencing

Genes (97):
- ITPR2 (inositol 1,4,5-trisphosphate receptor type 2)
- FN1 (fibronectin 1)
- CBFA2T3 (CBFA2/RUNX1 partner transcriptional co-repressor 3)
- MASTL (microtubule associated serine/threonine kinase like)
- MAML2 (mastermind like transcriptional coactivator 2)
- DACH1 (dachshund family transcription factor 1)
- PAX3 (paired box 3)
- HNF1A (HNF1 homeobox A)
- TP63 (tumor protein p63)
- MECOM (MDS1 and EVI1 complex locus)
- TRPS1 (transcriptional repressor GATA binding 1)
- TTN (titin)
- GRIA3 (glutamate ionotropic receptor AMPA type subunit 3)
- NR1H2 (nuclear receptor subfamily 1 group H member 2)
- CLTCL1 (clathrin heavy chain like 1)
- PIK3CA (phosphatidylinositol-4,5-bisphosphate 3-kinase catalytic subunit alpha)
- AKAP12 (A-kinase anchoring protein 12)
- CDK11B (cyclin dependent kinase 11B)
- DCLK3 (doublecortin like kinase 3)
- VEGFC (vascular endothelial growth factor C)
- NR1H3 (nuclear receptor subfamily 1 group H member 3)
- LRP1B (LDL receptor related protein 1B)
- AKAP9 (A-kinase anchoring protein 9)
- PIKFYVE (phosphoinositide kinase, FYVE-type zinc finger containing)
- TOP2B (DNA topoisomerase II beta)
- MAPKBP1 (mitogen-activated protein kinase binding protein 1)
- GLI1 (GLI family zinc finger 1)
- KAT6B (lysine acetyltransferase 6B)
- KSR2 (kinase suppressor of ras 2)
- ADAM17 (ADAM metallopeptidase domain 17)
- ADAM28 (ADAM metallopeptidase domain 28)
- CDKN2C (cyclin dependent kinase inhibitor 2C)
- SPEG (striated muscle enriched protein kinase)
- NUP98 (nucleoporin 98 and 96 precursor)
- ALPK1 (alpha kinase 1)
- NSD1 (nuclear receptor binding SET domain protein 1)
- GUCY2C (guanylate cyclase 2C)
- PCDH15 (protocadherin related 15)
- BCL11B (BCL11 transcription factor B)
- APC (APC regulator of Wnt signaling pathway)
- DICER1 (dicer 1, ribonuclease III)
- EPHA1 (EPH receptor A1)
- NCOA3 (nuclear receptor coactivator 3)
- HIF1A (hypoxia inducible factor 1 subunit alpha)
- NPR1 (natriuretic peptide receptor 1)
- NEK1 (NIMA related kinase 1)
- CCDC50 (coiled-coil domain containing 50)
- TBX22 (T-box transcription factor 22)
- MLLT10 (MLLT10 histone lysine methyltransferase DOT1L cofactor)
- MAF (MAF bZIP transcription factor)
- ERN2 (endoplasmic reticulum to nucleus signaling 2)
- ADAM29 (ADAM metallopeptidase domain 29)
- EGFR (epidermal growth factor receptor)
- CEP43 (centrosomal protein 43)
- ETV1 (ETS variant transcription factor 1)
- MARK1 (microtubule affinity regulating kinase 1)
- DYRK1A (dual specificity tyrosine phosphorylation regulated kinase 1A)
- BCR (BCR activator of RhoGEF and GTPase)
- PRKAA2 (protein kinase AMP-activated catalytic subunit alpha 2)
- RPS6KB1 (ribosomal protein S6 kinase B1)
- PRKDC (protein kinase, DNA-activated, catalytic subunit)
- ACACA (acetyl-CoA carboxylase alpha)
- EIF4A2 (eukaryotic translation initiation factor 4A2)
- IGF1R (insulin like growth factor 1 receptor)
- COL3A1 (collagen type III alpha 1 chain)
- MAP3K6 (mitogen-activated protein kinase kinase kinase 6)
- PRKCA (protein kinase C alpha)
- NCAM1 (neural cell adhesion molecule 1)
- STK4 (serine/threonine kinase 4)
- MAP3K14 (mitogen-activated protein kinase kinase kinase 14)
- TRIM33 (tripartite motif containing 33)
- OBSCN (obscurin, cytoskeletal calmodulin and titin-interacting RhoGEF)
- PGR (progesterone receptor)
- CTTN (cortactin)
- MAML3 (mastermind like transcriptional coactivator 3)
- GH1 (growth hormone 1)
- RAP1GDS1 (Rap1 GTPase-GDP dissociation stimulator 1)
- ILK (integrin linked kinase)
- SLC22A15 (solute carrier family 22 member 15)
- MAP2K6 (mitogen-activated protein kinase kinase 6)
- ITPR1 (inositol 1,4,5-trisphosphate receptor type 1)
- NOTCH4 (notch receptor 4)
- CXCL9 (C-X-C motif chemokine ligand 9)
- FLI1 (Fli-1 proto-oncogene, ETS transcription factor)
- MAP3K20 (mitogen-activated protein kinase kinase kinase 20)
- MAP3K3 (mitogen-activated protein kinase kinase kinase 3)
- ATR (ATR checkpoint kinase)
- AURKC (aurora kinase C)
- ALPK2 (alpha kinase 2)
- TNRC6B (trinucleotide repeat containing adaptor 6B)
- FMN2 (formin 2)
- WHR1 (winged helix repair factor 1)
- SMG1 (SMG1 nonsense mediated mRNA decay associated PI3K related kinase)
- TEC (tec protein tyrosine kinase)
- MAP3K1 (mitogen-activated protein kinase kinase kinase 1)
- PIK3C2G (phosphatidylinositol-4-phosphate 3-kinase catalytic subunit type 2 gamma)
- PMS1 (PMS1 homolog 1, mismatch repair system component)

Gene list: NCIH1975
